Organism: Homo sapiens
Source: ChEA3 tissue library, endocrine glands
Content: genes co-expressed with the factor in samples of this tissue

Co-expressed genes (300):
ADRA1D, CFC1, C2orf78, CFC1B, THA1P, IGLV3-15, RP11-361M4.1, RP11-455B2.9, NLRP2B, SPRN, RP11-546B8.1, AC005722.4, PHF7, DHRS4L1, SPDYE12, OR5BK1P, HOXC4, MTHFD1P1, FUNDC2P2, HNRNPA1P26, GABRG2, PCDHGA3, RPL36P18, RASIP1, TBC1D25,
RASA4CP, HMGB1P10, RPL3P5, LRRIQ3, TUBA4B, MTND4P26, BCL2L12, RPL7AP26, RASA4DP, OSR1, MTCO1P15, FABP7, ZDHHC19, RP11-193H5.7, PNOC, AC007318.5, FRG1JP, ADORA2A, AP000344.4, SPDYE11, CELA2B, SNTG2, PABPC1L2A, TXK, CSPG4P13,
RP11-1023L17.2, SPDYE15, FBXO31, SERBP1P5, TRPM1, RPL7P8, CLCN3P1, RPSAP11, SAYSD1, TRIM21, PZP2P, XKRX, VRTN, HSPD1P2, NLRP11, ZNF671, CENPP, MTCO1P18, ORC3, CCNB3, B3GNT6, RP11-174O3.1, AGAP14P, E2F6, RPS10P2,
STOML2, H3C9P, SIRT5, USP2, LRWD1, CEP15, PRXL2B, NOS2P3, TSPYL3, TK1, MZF1, TIMM10, BTF3P2, SDR42E2, PABPC1P11, SIAH3, ABCC2, C1QTNF4, MYL12AP1, PCDHGB8P, TMPRSS11BNL, AC073264.10, BPI, PNMA8B, GUSBP5,
BARX2, MTND1P15, HSD17B8, CKMT2, GOLGA7B, FLYWCH2, MTCO1P42, RP11-500M8.7, HOXD8, MINDY3, ZNF277, AC000089.3, PDE3A, PCED1A, TTLL6, RP11-864N7.2, APPBP2, SLC13A3, FRG1HP, MTND4P16, EIF3FP3, WDR70, SHLD1, RFNG, CCDC60,
CHTF8P1, PDZD4, UQCC4, ZNF764, FAM86EP, SMG1P7, HDAC11, AC009133.22, SHC4, VIPAS39, PSMC3IP, WIPI2, STAMBP, MUC2, PCIF1, MRPL2, SPACA7, HAUS4, NPR2, NT5M, CHRM5, STKLD1, PSMB9, RPL3P1, RPL7P50,
CFAP107, PIGY, MRPS18B, SHISA6, RP11-69M1.4, ZFP1, SLC27A3, POC5, RANP6, CIDECP1, PPIAP29, DLGAP3, PLA2G4B, GDF5-AS1, TBC1D20, VPS33A, MTG1, POLR3C, KIAA1958, SDSL, C6orf163, RPL7P32, ARGFXP2, MPC1, TIMM29,
ZNF717, SLC25A41, MED31, RPS16P9, PTMAP5, BCL3, CHID1, ELP5, RPL7AP34, FXYD6, MRPL11, MRPL55, NFYB, UBL4A, PTGER1, TTC12, ZNF365, HYAL1, OAF, MRM3, TOR1A, POFUT3, HTR7, RP11-69L16.5, TUSC2,
SEC63P1, AC006011.4, H2BC12, PHF21B, ANKRD36BP2, SESTD1, SPDYE3, DTX2, TSGA13, EEF1A1P3, CTC-232H10.1, CAMK2A, DNPH1, BOLL, COL9A1, HINT2, PJA1, RDH10, TREX2, ABCA10, BMP3, RBM38, WNT4, CYP4F62P, TMEM52B,
RP11-974F13.5, ZNF641, PHC3, UFSP2, UROS, PTMAP4, PRDX3P2, SLC25A4, SMYD2, RP11-208P4.1, RP11-347C12.1, SS18L2, JAM2, RP11-298I3.5, IQSEC2, POLR2H, C1orf122, RHOD, MRGBP, FIBP, NAA16, RPH3AL, MDH2, NDUFAF5, SLC7A9,
B3GAT3, RP1-40G4P.1, PGBD2, USHBP1, UEVLD, CENPV, HSBP1L1, RPAP1, FAM151B, CNTNAP3, RP11-3K16.1, MED10, EXOSC3P1, LRRC19, LRRN2, GIMAP7, MRPL23, CTD-2616J11.11, TCHP, CD52, CAVIN2, GUCY1A2, MTPAP, URGCP-MRPS24, RPF1,
HNRNPA1P6, PYY2, SULT1C5P, RP11-234B24.6, RP11-193H5.8, DUS3L, STPG4, SMUG1, LSM10, BCAS2, SLC19A4P, GRK6, LENG1, GGT6, PHF13, VSX1, ZNF500, RP11-244E17.1, WNT2B, AOC1, RPS18P12, HMGB1P1, RBM23, PAF1, ARRB2

Transcription factor: TBX18 (T-box transcription factor 18)
